Compound: [125I]EPIBATIDINE
Species: Homo sapiens
Database: DGIdb

Targets (4):
- CHRNA4 (cholinergic receptor nicotinic alpha 4 subunit): agonist; GuideToPharmacology
- CHRNA7 (cholinergic receptor nicotinic alpha 7 subunit): agonist; GuideToPharmacology
- CHRNA3 (cholinergic receptor nicotinic alpha 3 subunit): agonist; GuideToPharmacology
- CHRNA2 (cholinergic receptor nicotinic alpha 2 subunit): agonist; GuideToPharmacology
